Curated Gene Ontology annotations of one organism
Evidence codes: EXP inferred from experiment; ISS sequence or structural similarity

glycerol metabolic process (biological process, GO:0006071)
- glpK (Glycerol kinase): involved in, ISS

D-alanine-D-serine ligase activity (molecular function, GO:0160222)
- vanC2 (Vancomycin C-type resistance protein VanC2): enables, EXP PMID:9294159; enables, EXP PMID:9545431

glycerol kinase activity (molecular function, GO:0004370)
- glpK: enables, ISS

plasma membrane (cellular component, GO:0005886)
- vanC2: located in, ISS

Organism: Enterococcus casseliflavus
